Organism: Mus musculus
Source: Enrichr library MGI Mammalian Phenotype Level 4 2024
Set type: genes associated with a phenotype
Resource: http://www.informatics.jax.org/

Genes (28):
- Alg10 (ALG10 alpha-1,2-glucosyltransferase)
- Cdh23 (cadherin related 23 (otocadherin))
- Cobl (cordon-bleu WH2 repeat)
- Fgfr3 (fibroblast growth factor receptor 3)
- Gata3 (GATA binding protein 3)
- Gfi1 (growth factor independent 1 transcription repressor)
- Hoxb2 (homeobox B2)
- Igf1r (insulin-like growth factor I receptor)
- Jag2 (jagged 2)
- Kit (Kit proto-oncogene receptor tyrosine kinase)
- Mctp1 (multiple C2 domains, transmembrane 1)
- Mks1 (MKS transition zone complex subunit 1)
- Myo15a (myosin XVA)
- Myo7a (myosin VIIA)
- Pcdh15 (protocadherin 15)
- Pou1f1 (POU domain, class 1, transcription factor 1)
- Pou4f3 (POU domain, class 4, transcription factor 3)
- Ror2 (receptor tyrosine kinase-like orphan receptor 2)
- Sec24b (SEC24 homolog B, COPII coat complex component)
- Slc26a5 (solute carrier family 26, member 5)
- Smpx (small muscle protein, X-linked)
- Sun1 (Sad1 and UNC84 domain containing 1)
- Syne4 (spectrin repeat containing, nuclear envelope family member 4)
- Thra (thyroid hormone receptor alpha)
- Ush1c (USH1 protein network component harmonin)
- Usp53 (ubiquitin specific peptidase 53)
- Vangl2 (VANGL planar cell polarity 2)
- Whrn (whirlin)

Gene set: Abnormal Cochlear Outer Hair Cell Morphology MP:0004399
